Organism: Homo sapiens
Source: HGNC gene groups

Members (2):
- HDAC10 (histone deacetylase 10)
- HDAC6 (histone deacetylase 6)

Gene group: Histone deacetylases, class IIB (HDAC)
Identifier: HGNC group 993
Parent terms: subgroup of Histone deacetylases, class II (HDAC)
